microRNA set: N-acetyltransferase activity
Species: Mus musculus
Database: miEAA, miRPathDB GO Molecular function mature

microRNAs (9):
mmu-miR-764-3p, mmu-miR-344-3p, mmu-miR-540-5p, mmu-miR-5110, mmu-miR-207, mmu-miR-5124a, mmu-miR-3086-3p, mmu-miR-344c-3p, mmu-miR-337-3p
